Structure: larval Pdf neuron of abdominal neuromere
Species: Drosophila melanogaster
Database: Alliance of Genome Resources curated wild-type expression
Description: Pdf-expressing neuron whose cell body is located in a ventral cluster in the eighth larval abdominal neuromere of the ventral ganglion. There are 8 of these per cluster - each projecting though the paired eighth abdominal nerve to the posterior end of the larva (Helfrich-Forster, 1997). They are glutamatergic motor neurons that arborize over the posterior end of the hindgut, with refined branches and abundant bouton structures (Zhang et al., 2014).
Identifier: FBbt:00100169
Synonyms: PDFAb neuron
Parent terms: is a larval abdominal 8 neuron; is a larval efferent neuron; is a larval glutamatergic neuron; is a larval Pdf neuron

Genes expressed here (1):
- Pdf (Pigment-dispersing factor): (larval stage, immunohistochemistry) PMID:9087517; (third instar larval stage, immunohistochemistry) PMID:11264660
